# zinc ion import across plasma membrane

Organism: Xenopus tropicalis
Source: Gene Ontology annotations
Aspect: biological process
Evidence codes: IBA biological aspect of ancestor; ISS sequence or structural similarity

The directed movement of zinc(2+) ions from outside of a cell, across the plasma membrane and into the cytosol.

Genes annotated directly (2):
- slc39a14 (solute carrier family 39 (zinc transporter), member 14): acts upstream of or within, ISS | involved in, IBA
- slc39a12 (solute carrier family 39 (zinc transporter), member 12): acts upstream of or within, ISS | involved in, IBA

Genes annotated directly: involved in, IBA (10):
- slc39a2 (solute carrier family 39 (zinc transporter), member 2)
- slc39a10 (solute carrier family 39 member 10)
- slc39a8 (solute carrier family 39 (zinc transporter), member 8)
- slc39a6 (solute carrier family 39 (zinc transporter), member 6)
- slc39a1l (solute carrier family 39 member 1 like)
- slc39a11 (solute carrier family 39 member 11)
- slc39a5 (solute carrier family 39 (zinc transporter), member 5)
- slc39a4 (solute carrier family 39 (zinc transporter), member 4)
- slc39a3 (solute carrier family 39 member 3)
- slc39a1 (solute carrier family 39 member 1)

Identifier: GO:0071578
Synonyms: zinc II ion plasma membrane import; zinc II ion transmembrane import; zinc import; zinc ion import into cell; zinc uptake
Parent terms: is a zinc ion transmembrane transport; is a inorganic cation import across plasma membrane
